adult metathoracic segment posterior compartment
Drosophila melanogaster, FlyBase phenotype annotations (phenotypic class, or the anatomical structure affected)

Any adult segment posterior compartment (FBbt:00111574) that is part of some metathoracic segment (FBbt:00000019).

Identifier: FBbt:00111582
Parent terms: is a adult thoracic segment posterior compartment; part of adult metathoracic segment

Genes whose perturbation gives this phenotype (1):
- Ubx (Ultrabithorax): Ubx<MX3> PMID:3917555; Ubx<MX4> PMID:3917555; Ubx<MX2> PMID:3917555; 2 more
